positive regulation of DNA-templated transcription, elongation
Rattus norvegicus, Gene Ontology annotations

Any process that activates or increases the frequency, rate or extent of transcription elongation, the extension of an RNA molecule after transcription initiation and promoter clearance by the addition of ribonucleotides catalyzed by a DNA-dependent RNA polymerase.

Identifier: GO:0032786
Synonyms: positive regulation of DNA-dependent transcription, elongation; positive regulation of transcription elongation, DNA-dependent
Parent terms: is a regulation of DNA-templated transcription elongation; is a positive regulation of DNA-templated transcription
Regulates: positively regulates DNA-templated transcription elongation
Child terms with annotated genes: positive regulation of transcription elongation by RNA polymerase II (30)
Aspect: biological process
Evidence codes: IBA biological aspect of ancestor; IEA electronic annotation; ISO sequence orthology; ISS sequence or structural similarity

Genes annotated directly (5):
- Ell3 (elongation factor for RNA polymerase II 3): involved in, ISO
- Ccnt2 (cyclin T2): involved in, IBA
- Kat7 (lysine acetyltransferase 7): involved in, ISS; ISO
- Scaf8 (SR-related CTD-associated factor 8): involved in, ISS; ISO
- Supt4h1 (SPT4 homolog, DSIF elongation factor subunit): involved in, ISO

Genes annotated directly: involved in, IEA; ISO (4):
- Aff1 (ALF transcription elongation factor 1)
- Ercc6 (ERCC excision repair 6, chromatin remodeling factor)
- Parp1 (poly (ADP-ribose) polymerase 1)
- Supt5h (SPT5 homolog, DSIF elongation factor subunit)

Further genes annotated to more specific terms (26):
- Gtf2f1 (general transcription factor IIF subunit 1)
- Zmynd8 (zinc finger, MYND-type containing 8)
- Cdk9 (cyclin-dependent kinase 9)
- Tox4 (TOX high mobility group box family member 4)
- Ell (elongation factor for RNA polymerase II)
- Ctnnb1 (catenin beta 1)
- Ppp1ca (protein phosphatase 1 catalytic subunit alpha)
- Map2k1 (mitogen activated protein kinase kinase 1)
- Ikzf1 (IKAROS family zinc finger 1)
- Cdc73 (cell division cycle 73)
- Ccnk (cyclin K)
- Ldb1 (LIM domain binding 1)
- Brd4 (bromodomain containing 4)
- Pwwp2a (PWWP domain containing 2A)
- Pwwp2b (PWWP domain containing 2B)
- Eloc (elongin C)
- Wdr82 (WD repeat domain 82)
- Ccnt1 (cyclin T1)
- Btbd18 (BTB domain containing 18)
- Ell2l1 (elongation factor for RNA polymerase II 2 like 1)
- Eapp (E2F-associated phosphoprotein)
- Ppp1r10 (protein phosphatase 1, regulatory subunit 10)
- Dab2 (DAB adaptor protein 2)
- Cdk12 (cyclin-dependent kinase 12)
- Cbx7 (chromobox 7)
- Cdk13 (cyclin-dependent kinase 13)
